Organism: Xenopus laevis
Source: Alliance of Genome Resources disease annotations
Evidence codes: IEA electronic annotation

Associated genes (2):
- smarcad1.L (SNF2 related chromatin remodeling ATPase with DExD box 1 L homeolog): implicated via orthology, IEA based on SMARCAD1 (Hsa)
- smarcad1.S (SNF2 related chromatin remodeling ATPase with DExD box 1 S homeolog): implicated via orthology, IEA based on SMARCAD1 (Hsa)

Disease: BASAN syndrome
An ectodermal dysplasia that is characterized by neonatal blisters and milia and congenital absence of dermatoglyphics on the hands and feet.
Identifier: DOID:0080725
Synonyms: ADERMATOGLYPHIA WITH CONGENITAL FACIAL MILIA AND ACRAL BLISTERS, DIGITAL CONTRACTURES, AND NAIL ABNORMALITIES; ECTODERMAL DYSPLASIA, ABSENT DERMATOGLYPHIC PATTERN, CHANGES IN NAILS, AND SIMIAN CREASE; ectodermal dysplasia, absent dermatoglyphics
Parent terms: is a ectodermal dysplasia; is a Malformed Nails
